microRNA set: Npnt
Species: Homo sapiens
Database: miEAA, NPInter mature

microRNAs (1):
- hsa-miR-378a-5p
